microRNA set: ZNF831
Species: Homo sapiens
Database: miEAA, NPInter mature

microRNAs (29):
hsa-miR-142-3p hsa-miR-182-3p hsa-miR-19a-3p hsa-miR-19b-1-5p hsa-miR-2113 hsa-miR-30a-3p hsa-miR-30b-3p hsa-miR-30c-1-3p hsa-miR-30d-3p hsa-miR-30e-3p hsa-miR-3194-5p hsa-miR-335-3p hsa-miR-340-3p hsa-miR-4256 hsa-miR-4270 hsa-miR-4317 hsa-miR-4327 hsa-miR-452-3p hsa-miR-548a-5p hsa-miR-548b-3p hsa-miR-548c-3p hsa-miR-548d-3p hsa-miR-548h-5p hsa-miR-548i hsa-miR-548j-5p
hsa-miR-548n hsa-miR-548w hsa-miR-559 hsa-miR-636
